microRNA set: FCHSD1
Species: Homo sapiens
Database: miEAA, miRTarBase mature

microRNAs (19):
hsa-miR-1236-3p, hsa-miR-331-3p, hsa-miR-335-5p, hsa-miR-3667-3p, hsa-miR-370-5p, hsa-miR-4264, hsa-miR-4279, hsa-miR-4433a-3p, hsa-miR-4749-3p, hsa-miR-4768-3p, hsa-miR-622, hsa-miR-6515-3p, hsa-miR-6734-3p, hsa-miR-6749-3p, hsa-miR-6769a-3p, hsa-miR-6801-3p, hsa-miR-6810-3p, hsa-miR-6826-3p, hsa-miR-6856-3p
